# Acute monoblastic leukemia

Organism: Homo sapiens
Source: DisGeNET, all sources
Class: Neoplastic Process

Score 0.1 to 0.3 (1):
- KMT2A (lysine methyltransferase 2A)

Score below 0.1, mostly text-mined (36):
FANCB, RUNX1, MLLT10, ACHE, RUNX1T1, CBL, CD44, CREBBP, EIF4E, FLT3, IL2, IL2RG, JAK2, MCL1, MPO, NPM1, OPN1LW, RRAS, SRSF2, AURKA, TP53, TPT1, CDR3, CDK5R1, AURKB,
GPHN, PTGES3, TMED10, KAT6B, TET2, PAG1, PCBP4, ASXL1, TMED10P1, ALL1, H3P17

UMLS: C0457334
